Organism: Danio rerio
Source: Alliance of Genome Resources disease annotations
Evidence codes: IEA electronic annotation

Associated genes (2):
- fgfr1a (fibroblast growth factor receptor 1a): implicated via orthology, IEA based on FGFR1 (Hsa)
- fgfr1b (fibroblast growth factor receptor 1b): implicated via orthology, IEA based on FGFR1 (Hsa)

Disease: osteoglophonic dysplasia
An osteochondrodysplasia characterized by rhizomelic dwarfism, craniosynostosis, prominent supraorbital ridge, depressed nasal bridge, nonossifying bone lesions, and multiple unerupted teeth that has material basis in heterozygous missense mutation in the FGFR1 gene on chromosome 8p11.23.
Identifier: DOID:0111532
Synonyms: Fairbank-Keats syndrome; OGD; osteoglophonic dwarfism
Parent terms: is a autosomal dominant disease; is a osteochondrodysplasia
